regulation of intestinal absorption
Homo sapiens, Gene Ontology annotations

Any process that modulates the frequency, rate or extent of intestinal absorption.

Identifier: GO:1904478
Parent terms: is a regulation of digestive system process
Regulates: regulates intestinal absorption
Child terms with annotated genes: regulation of intestinal D-glucose absorption (2); negative regulation of intestinal absorption (3); positive regulation of intestinal absorption (5); regulation of intestinal lipid absorption (9)
Aspect: biological process
Evidence codes: ISS sequence or structural similarity

Genes annotated directly (1):
- EPB41 (erythrocyte membrane protein band 4.1): involved in, ISS

Further genes annotated to more specific terms (10):
LPCAT3 ENPP7 ABCG8 ABCG5 HAMP PRAP1 CLDN2 CYP8B1 CLDN15 SOAT2
